Organism: Mus musculus
Source: Enrichr library ESCAPE
Set type: gene sets from embryonic stem cell studies: binding targets, perturbation responses, interactions and screen hits
Resource: http://www.maayanlab.net/ESCAPE/

Genes (1906):
Sox1, Kcne3, Hrk, Atp8b1, Grm8, Ch25h, Sp9, Sall2, Sgk3, Lyzl4, Dcdc2a, Prr5l, Pdgfra, Ppp1r3d, Irf2, Megf11, Pitpnm3, Slc6a5, Vrtn, Srms, Sowahd, Arsi, OTTMUSG00000015750, Sema7a, Ednrb,
Mlf1, Lhx8, Slc10a4, Ovol1, Il10ra, 1700001O22Rik, Cntn4, Hes5, Prkce, Heg1, Map6, Wnt3a, Insrr, Wnt2b, Cntln, Meis1, Or10c1, Rgs7bp, Creg2, Hecw1, Trpc1, Chrna5, Gnal, Cbln2, Cebpa,
Prmt8, Hoxa3, Fzd10, Nlrp6, Pard3b, St3gal6, Slc34a2, Tbx3, Tmem163, Nr2e1, Jam3, Foxl2, Kcnj8, Inhbb, Rtn4rl1, Lrp1b, Pld5, Erbb4, Dlx2, Nptxr, Osr2, Snph, Sntb1, Cacnb4, Epha8,
Runx1t1, Ramp2, Pacsin3, Kcnk15, Efr3b, Samd14, Ntn1, Lhx4, Ptprm, Kcnc4, 40424, Tub, Dlx6, Slc2a13, Phldb2, Plcg2, Klhl40, Cdkn2a, Calhm6, Wnt4, 40431, Hapln4, Kcnf1, Cdh8, Gata5,
Slc5a5, Lamp5, St8sia5, Gnas, Tifa, Pde4dip, Zbtb7b, Nhlh2, Foxc2, En1, Abcg4, Hecw2, Bmp8b, Nkain3, Chdh, Lbx2, Tnfrsf19, Kcnq5, Sgpp1, Nfix, Mafa, Adgrl4, Wnt7a, P2ry1, Nefh,
Ccbe1, Pcdh8, Chst15, Efemp1, Tfap2b, Ucn, Nbl1, Dazap1, Ctif, Adamts15, Cped1, Hoxb7, Olfm2, Dgkg, Slc9a3, Bcan, Cd83, Pcdh10, AI427122, Gata3, Arhgap10, Pax1, Luzp2, Tfap2d, Gabrd,
Sez6, Boll, Gpr83, Lypd6b, Pdzrn3, Itgb4, Zfp36l3, Cyp26a1, Itpkb, St8sia4, Cdx2, Emilin2, Dipk1c, H2-Q6, Dkk1, Rbp4, Rab31, Nkx6-1, Neto1, Pcdh11x, Foxb1, Adra2b, Dok6, Hoxa1, Ptgs2,
Srd5a2, Gm7276, Slc17a6, Nkx2-5, Rtn1, Coro2a, Clgn, Foxc1, Gda, Metrnl, LOC625638, Disc1, Nell2, Trpc4, Pcdha5, Ltk, Prokr2, Wnt16, Cryba2, Msc, AW125688, Nr5a1, Hnf1b, Cnnm2, Rbm43,
Trim62, Pde10a, D630044L22Rik, Lmx1a, Tfap2e, Ubash3b, Amn, Rem1, Proser2, Wnt5a, Abhd15, Sfrp5, Vwa2, Hoxa6, Nkx2-2, Cplx2, Avpr1a, Fgf15, Rab20, Pth1r, Rbm24, Crym, Kcns3, Lin7a, Plxna4,
Prkar2a, Efna5, Oxct2b, Thsd7b, Lpl, Dnajb3, Aebp1, Ihh, Ndnf, Gbx1, Camk2b, Grm6, Pcdh17, Lancl3, Lbx1, Kirrel3, Vax1, Cacna2d1, NAME, Nrxn2, F2r, Kcnt1, Epas1, Hlf, Pcdha11, Pcdhga5,
Kcnip1, Gsx2, Hmx2, Kcnv1, Npr3, Grik3, 40241, Tlx3, Epha6, Zeb2, LOC545667, Nkx2-4, Barx1, Nxph1, Fgf13, Ust, Scnn1g, Cxxc4, Drd4, Col13a1, Abtb2, Tmem215, Crlf1, C1qtnf4, Pcsk9,
Gpr12, Wnt7b, Ntrk2, Hoxd10, Tnfaip8l3, Prr18, Commd3, Dmbx1, Bicc1, Hoxb5, Sowahb, Zbtb46, Atp11a, AI841794, Jam2, Gdpd5, Ptp4a3, Pkp1, Rhoj, Nrn1, Mdga2, Lrrc8c, Prom2, Rasl10a, Frzb,
Clstn2, Tspan12, Cacng3, Tmem114, Fgf2, Grin1, Dbx2, Grin2c, Hr, Tcf21, Hoxb1, Scn5a, Tacstd2, Hoxd8, Plcl2, Bik, Npr2, Fgf12, Gdpd1, Shc3, Golim4, Grm3, Hoxc11, Igf2r, Adra1d,
Pcdhgb1, Podxl, Flt1, Cdh11, Frmd4a, Pitx1, Doc2b, Plekhh2, Colgalt2, Gdf7, Nes, Olig2, Rgs6, Dpp6, Ccr9, Slc35f4, Nsd2, Tmem200a, Gabra1, Hoxb2, Adam23, Plxnd1, Tppp, Has3, Hic1,
Syn2, Prrx1, Bhlhe22, Egr4, Il15ra, Adcy1, Grin2a, Adamts3, Cpne7, Mmp28, Rnf220, Plek2, Nog, Comp, BC027127, Crabp1, Adm, Hoxa13, Tmprss2, Galnt14, Cables1, Irs1, C1ql1, App, Acot6,
Wnt9a, Sidt1, Aard, Nell1, Tll2, Epor, Adcy5, Nol3, Ebf3, Necab2, Ca10, St8sia2, Osbp2, Sema3f, Rspo4, Serinc2, Adgra2, Otop1, Sstr2, Adamts8, Epha4, Fam78a, Atxn1, Slc32a1, Alcam,
Fbp1, Zfp786, Tmem158, C1ql4, Frmd3, Id1, Nebl, Rprml, Gnai1, Htra4, Fbln7, Trim47, Gpc5, Pcdha12, Nkx2-3, Cacnb3, Adora1, Ppm1h, Fgd6, Hs3st3b1, Slc7a2, Zfp503, Psd2, Fgf8, Gm266,
Sim1, Sema3d, Arg2, Ikzf3, Grb10, Il17rb, Gm5124, Sfrp1, Jun, Ccnd2, Osbpl6, Skida1, Cd70, Camk2n1, Hoxa5, Adamts18, Rspo1, Fstl4, Syt2, Grik2, Slc7a10, Mfsd2a, Cbx4, Col15a1, Hoxb8,
Sox17, Pcdhac2, Npy5r, Clmp, Ccar1, Arid5a, Rab6b, Phox2b, Trp73, Trhde, Trib2, Slc6a4, Ndrg4, Kcnh7, Gdf10, Gsx1, Tmtc1, Irx5, Gmnc, Grm7, Cd24a, Kcnk3, Add2, Pax6, Cnih3,
Penk, Ascl2, Pax3, Sox13, Rtn4rl2, Gng4, Elfn1, Slc18a2, Bcl11a, Mafb, Fermt1, Ppm1e, Duoxa1, Tacc1, Ndrg1, BC004044, Zhx2, Pcdhga7, 6330500D04RIK, Pou4f3, Moxd1, Rgs20, Gp1bb, Vav3, Tbr1,
Edaradd, Abcb4, Sertm1, Tlx1, Cbln4, Hcn4, MRG1, Pax7, Cachd1, Ca7, Nrcam, Pax8, Insm2, Oxct2a, Egr3, P2ry2, Erbb2, Zfp711, TMEM28, Nrip3, Kcna6, LOC665700, H2-Q10, Popdc3, Gadd45g,
Fev, Cavin3, Parva, Bcl6b, Fgf16, Brsk2, Obi1, Nkx2-9, Mfhas1, Fat4, Shisa2, Igfbpl1, Zfpm1, She, Prss12, Srp9, Foxe3, BC004853, Runx2, Mycl, Alx3, Lhfpl3, Gna14, Rin3, Ca12,
Pou4f2, Galr1, Kl, Prkch, Wnt1, Slc44a5, Lpar1, Kazald1, Flnc, Map3k5, Hoxb6, Cbx8, Pou3f3, Slc16a14, Hcrtr1, Npy, Runx1, Six2, Pgcka1, BC029169, Pam, Kitl, Dach1, H2-Q7, Id4,
Slc24a2, Pcdhgb5, Slc1a1, Lrrtm1, Amigo1, B3gat1, Grik4, Eef2k, P2rx5, Glis1, Eef1a2, Chrm3, Dmrt1, Camk2d, Sgk1, Tox, BC039093, Hcrtr2, Adra1b, Tgfbr3, Larp6, D11BWG0517E, Sv2b, Slc24a3, Zfp467,
Tacr1, C1ql2, Cilp2, Clu, Tgfbr1, Sstr1, Cfap263, Eva1c, Gpr26, Caln1, Colec12, Fam171b, Homer2, Cpd, Gpr50, Lrfn5, Slc25a21, Kcnma1, Tgfb2, Grin2b, Islr2, Nr2f2, Snx22, Fut4, Cpne2, Cdk5r2,
Lrba, Gucy2e, Rreb1, Slco5a1, Sp8, Fibcd1, Qrfpr, Grp, Adamts2, Synm, Unc13b, Arhgef7, Egr2, Mast1, Hes2, H2-T3, Neurog1, Kcnd2, Six6, Kcnh5, Dmrta1, Adam12, Lrp2, Fezf2, Vwc2,
Crhr2, Chsy3, Fst, Trpc6, Dlk1, Hpse, Cdh13, Ebf4, Ca4, Frat1, Fam184a, H2-K1, Grid1, Kcnk10, Htr1b, Qrfprl, Ndn, Nppc, Gyg1, Stxbp6, Hivep2, Hoxc6, Ascl1, Frmd4b, Asic2, Bnc1,
Tbc1d1, Thrb, Grm5, Kcnj3, 40240, Cwh43, Peli2, Ikzf1, Slc22a21, Psmb9, Slc7a8, BC052055, Tbx15, Insyn1, Nr4a2, Irf8, Lmx1b, Rgs7, Ppp1r16b, Foxi2, Pon2, Scg3, Vav1, Ngfr, Nxph2,
Ntf3, Fam184b, Dbx1, Csf1, Hs3st1, Tbx5, Lhx6, Trim36, Wt1, Plaat1, B3gat2, Thpo, Pde3a, Nptx1, Prr16, Sbspon, Kif1a, Tbx21, Nr2f1, Cry1, Cntnap1, St8sia6, Esam, Kctd8, Dlx1,
Ripk4, Edn1, Cox15, Neurog2, Ptpre, Fosl1, Eid1, AI593442, Pcdhga11, Galnt3, Atf3, AI839735, Drgx, Chn2, Tbx2, Rnf152, Dmrt3, Dram1, Hoxd13, Cnr1, Vipr2, Sox8, Vash1, D430041D05Rik, Cspg5,
Ripply2, Samd5, Tnxb, Fam131b, Alk, BC043934, Adrb1, Adora2b, Pkib, Anks6, Gcgr, Eya4, Parp12, Nfatc1, Pou3f2, Paqr9, Grm1, Pfdn4, Slc4a2, Nkx6-2, Ar, Xkr4, Dclk1, Sox21, Kcnd3,
Galnt18, Gabra4, Ptger2, Sstr4, AK220484, Robo2, Spock2, Lrrc7, Unc5c, Itga7, Oprd1, Sphk1, Irx6, Nab1, Ngb, Hspa2, Clic6, Syt10, Cxcl12, Slco2a1, Tbx1, Cuedc1, Vax2, Arpp21, Adra2a,
Npas4, Gfpt1, Pax2, Prss50, Cdk14, Mn1, BC049816, Pcsk2, Ier5, Tspan11, Flt4, Pbx3, Tspan2, Cacna2d3, Pitx2, A830073O21Rik, Atp12a, Insm1, Sema3c, Gata6, Cd14, Galnt17, Bmp7, Cdh4, Kcnn1,
Acvrl1, Vgf, Phactr3, B4galnt2, Cited1, Wnt9b, B3galt5, Kcna3, Fhl2, Smad6, Npffr2, Map6d1, Lama4, Htr1d, Evx2, Fzd3, Lrrtm3, Calcr, Ptpro, Stox2, Zfp385b, Cav1, Sox11, Tox3, Lrrk2,
Dusp2, Nptx2, Hoxd11, Pwwp2b, Foxa1, Ptx3, Pdlim2, Cpeb1, Igf2, Cabp7, BC052328, Dnaja4, Kcnc2, Nxph4, Nlgn1, Vgll2, Amer2, Zfp804a, Esx1, BC062109, Ddah1, Dtx1, Htra1, Lrfn2, Rasgef1c,
Atp10a, Gfra2, Iqsec3, Ppm1l, Sncb, BC013481, Rnf227, Hoxb13, Limch1, Klhdc8a, Mef2c, Rnf130, Slc24a4, Apln, Crtc3, Isl2, Adcyap1r1, Syt12, Ajap1, Cacng2, Opcml, Nags, St6galnac5, Slc26a4, Cyp4v3,
AW822216, Spsb4, Ppp1r14c, Npr1, Emx2, Pcgf5, Hopx, Foxd1, Fgf9, Podn, Klhl1, Smoc2, Tigd5, Gjb2, Ppp2r2b, Tenm4, Wnt6, Adam33, Tnfrsf21, Osr1, Or2i1, LOC545861, Foxl1, Pcdhga12, Sez6l,
Satb2, Sfmbt1, Gbx2, Areg, Tmem59l, Prkca, Adgrb2, Slc30a4, Pacsin1, Plxnc1, Brinp1, Hoxc12, Prkar1b, Plekhg6, Slc35d3, Cacna1d, Fgf18, Htr5b, Mmp16, Bcl11b, Cttnbp2, Nkx2-1, Col25a1, Cd302, Lef1,
Nol4l, Dock8, Fem1al, Hhat, Dll4, Pik3ap1, Cbx1, Bcl2, Dlx5, Shtn1, Fbxl7, Neurog3, Arhgap6, Znrf4, Bach2, Mroh5, T, Stac, Irx4, Pde4a, Trmt9b, Itpr2, Ptpn13, Slc16a12, Rasd1,
Nkd2, Pfkfb3, Ca2, Wscd2, Tbxas1, Tgfbi, Ache, Onecut1, Itpripl2, Dpf3, Cldn5, Hunk, St8sia1, Lypd1, Fhdc1, Ptprt, Pcdhga3, Pde3b, Abhd3, Foxd3, Gfra1, Sp5, Prkag2, Fgf20, Bhlha9,
AW548124, Sgcz, Gabbr2, Nfib, Tal1, Tmeff2, Dmrt2, Rftn1, Lfng, Oxt, Cpne5, Fxyd7, Kcnk13, Id3, Kcna1, Col26a1, Tmem178, Glis3, Pcsk1, Zfyve28, Slc6a17, Kctd1, Zmiz1, Apba2, Htr1a,
Slc13a5, Dpysl4, Gem, Nav1, Mdga1, Brinp3, Hoxa7, Crhbp, Gdf6, Barx2, Oxtr, Bmp6, Pcdhgb7, Cacng4, Plcxd3, Amigo2, Dio3, Slit2, Pak5, Evx1, Dclk2, Tap1, Cgas, Pdx1, Sox7,
Efna3, Pde8a, Mras, Npas3, Ffar4, Neurod2, Gp5, Col27a1, Trpc3, Pcdh1, Pogk, Fgf3, Rasgrf2, Cygb, Ankrd63, Sncaip, C1ql3, Mapk8ip2, Svep1, Slit3, Vcan, S1pr5, Tnfrsf8, Enpp1, Kif26a,
Itga11, Sema6a, Gjd2, Col2a1, Gabra2, Hoxc4, Hs3st6, Gabrg3, Kbtbd12, Nfatc2, Zar1, Ntrk3, Hs3st3a1, Prdm6, Mkx, Pou3f4, Pkdrej, Plaat5, Ripk3, Wnt5b, Hoxc10, Gpr88, Slc30a10, Myrip, Rgl1,
Msx3, Slc4a4, Ppp3cc, Atp2a3, Ccdc9b, Ube3d, Sema5b, Clvs2, Mmp17, Sox18, Vezt, Kcnk12, Flt3, Rasef, Nphs2, Hoxa4, Gpr101, Sorcs3, Sdk2, Hivep3, Bmp8a, Grb14, Chrd, Elovl4, Igsf21,
Eomes, Il6ra, Lhx3, Hes7, Bmi1, Hmx3, Astn2, Prkg2, Mctp1, Hoxd9, Gipc3, Traf4, Rspo3, Kcnj6, Cacna1i, Hlx, Shh, Lox, Grid2ip, Adarb1, BC014699, Plk5, Ly6h, Hmx1, Grid2,
Ebf2, BC030476, Mmp15, Mal, Ttc34, Chst5, Dkk2, Pcdhgb6, Sox9, Creb5, Camk1d, Gramd1b, Ryr2, Rasgrf1, Kdr, Maf, Nfe2l3, Mixl1, Hoxd12, Boc, AW049765, Cckbr, Glrb, Rasl11a, Col19a1,
Fgfr3, Coch, Gad1, Barhl2, Ptgdr, Ccdc88a, Slc22a3, Cutc, Ptger4, Slitrk1, Bmp3, Ano5, Plppr5, Plppr1, Igfbp4, Raet1a, Cldn23, Farp1, Col14a1, Has1, Slc1a2, Tmem132d, Sh3rf3, LOC666048, En2,
Strip2, Stc2, Diras2, Ubxn2a, Drd5, Ror2, Ror1, Rora, Fjx1, Zfp9, Cck, AB041550, Wnt10b, Prex2, Six1, Lipg, Tgfb1, Sfmbt2, Aldh1a3, Unc5a, Cdh6, 40238, Tmod2, Eya1, Irx3, Lhx9, Nkx3-2,
Fzd1, Camkk2, Foxd2, Nsg1, Igfbp6, Hs6st2, Syt6, Foxa2, Grip1, Kcna2, Ptprz1, Kcnh3, Hoxb9, Chst8, Tspan18, Atg9b, Foxg1, 2510009E07Rik, Lemd1, Col12a1, Cadm2, Rnf150, Vamp5, Cacna1e, Slc41a2,
Adamts5, Adamts1, Zhx1, Nkx1-2, Cdc42ep3, Hoxc5, Tmem121b, Pcdhb20, Col4a1, Or2bd2, Abtb3, Helt, Tfap2a, Atoh8, Cacnb2, Adra1a, Hhip, Fbn1, AI427515, Chst2, LOC434280, Smarcd3, Csgalnact1, Popdc1, Nol4, Lgr5,
St3gal1, Chrna3, Nrp2, Npy1r, Foxf2, Fli1, Chgb, Cplx1, Cartpt, Dlx4, Kcnj4, Slc5a1, Hoxa10, Msx2, Cadps, Mab21l2, Trim2, Bmp4, Hand2, Cux1, Hoxb3, Scn4b, Kif26b, Adamts19, Mcc,
Pou3f1, Mesp2, Kcnmb4, AI836003, Npas1, Hs3st5, Aldh1a2, Itga8, Hpgd, Dpp10, Cavin1, Dll1, Oaf, Rassf10, Lats2, Dscam, Grem1, Dmrta2, Rgma, Slitrk5, Dock3, Ptf1a, Hmga2, Kcns1, Igfbp5,
N28178, Ltbp2, Gpr176, Susd3, Adcy8, Ntng1, Hoxb4, Prickle2, Prss23, Dnah11, Nipal2, Atp6v1c2, Phlda2, Foxp2, Htr7, Ticam2, Gpr150, Prkcq, Pou4f1, Shisa6, Wnt10a, Kcnk9, Klhl14, Meox2, Dnajc22,
Prox1, Irf5, Sim2, Ephb1, Slc6a1, Antxr2, Ppfia2, Scara3, Cyp24a1, LHFP, Prom1, Hoxd1, Dab1, Slit1, Vstm2b, Gdnf, Ankrd34b, Tcam1, Gria2, Trnp1, Kcng3, Zfhx4, Foxb2, Peg12, Bsx,
Efhd1, St6gal2, Ptger3, Adra2c, Jdp2, Dusp8, Foxd4, Snap91, Fam53b, Fbxo32, Pgr, Satb1, Scrt1, Adgrb1, Zic4, Adgrg6, Unc5d, Cacna1c, Olig1, Cpne4, Tac1, Kcnk2, Cited4, Hoxa2, Mrc2,
Gpr37, Cd109, Mapt, Fam217b, AU042651, Extl1, Hmcn1, BC061194, Adamts20, Phf19, Alox15, P3h2, Lyn, D930020B18Rik, Plagl1, Col4a2, H2-T13, Lhx2, Pcdh7, Plekho1, Fzd4, Gas6, Mgll, Itga1, Adgrl3,
Mid2, Fbn2, Abca1, Ak5, Edn3, Ret, Phxr5, Elapor2, Capn2, Prlhr, Pigz, Wnt2, Tmem229a, Top6bl, Hdgfl3, Hoxd3, Kcnc1, Lhfpl2, Slc12a5, Cdh2, Sypl2, Gfra4, Alx4, Ap1b1, Ube2j1,
Rxrg, Prkg1, Stk32c, Cacna1g, Zfp536, AA407452, Slc18a3, Jazf1, Tec, Nr4a3, Bhlhe23, 40426, Arx, Ebf1, Fras1, Efnb2, Calb1, Osmr, Arhgap31, Samd4, Catsperz, Wnk4, St8sia3, Prtg, Prkcb, Fgf14,
Tmem132e, Des, Lgals3, Rerg, Adamts7, Prph, Arsb, Notum, Duoxa2, Plpp4, Gpm6b, Chst11, Rhobtb1, Ca11, Gjb6, Tril, Cxcr4, Pag1, Pappa, Pcdh18, Tbx4, Rhcg, Hhipl1, Foxe1, Smarca2, Nfil3,
Pou6f1, Nnat, Prok2, Tbc1d9, Nefm, Htra3, Itpka, Pthlh, Tshr, Ntm, Gkap1, Ntn4, Zfp469, BC094219, Htr1f, Slitrk3, Zmynd15, Tpm1, Htr6, Nfia, Lrrk1, Nrp1, Parp8, Sh2b2, Nt5e,
Crmp1, Papolb, Matn4, Dpp4, Mamld1, Bmyc, Slc6a2, Epha5, Hoxc13, Ctnnd2, Arhgef26, Tbx18, Shisal2b, Hsd17b1, Mnx1, Npnt, Tfap2c, Mpped1, Msx1, Cgnl1, Vsx2, Prickle1, Loxl4, Shisa3, Kcnq4,
Uncx, Dlgap1, Adarb2, Ntsr1, Gpc6, Mecom, Tll1, Pygo1, Rfx4, Lbh, Sod3, Lrrn2, Zic1, Ppp2r2c, Plppr4, Nt5c1a, Zdhhc22, BC021891, Scube2, Gpat3, Cidea, Vash2, Camk4, Gata2, Dusp26,
Tgfbr2, Rorb, Wls, PUNC, Reep1, Hs3st2, Bdnf, Lmo2, Rab32, Sh3pxd2b, Corin, Neurl1a, Tnfaip2, Acot5, Ripply3, Lhx5, Ptpru, Cmtm8, Gfra3, Lgi3, Scarf2, Rasgrp1, Dok1, Elmod1, Zbtb7c,
Smpd3, Spock1, Fam78b, H2-Q1, Prm1, Ccdc3, Gria3, Acvr1c, Esr2, Rtkn, Mab21l1, Atp7b, Ky, Drd2, Synj2, Lhx1, Tlcd4, Prdm8, Duox2, Ajm1, Irx2, Atp2b2, AB112350, Spats2l, Slc30a2,
Glra1, Barhl1, Crhr1, Hoxa9, Mfap3l, Bace2, Ralyl, Olig3, Otx2, Cyp1b1, Rhbdl3, Slc35f1, Hmgn3, Gatm, Lpar3, Rrad, Bmp1, Slc30a3, Lmo1, Cxcl14, BC038822, Spock3, Epha3, Bfsp1, Jph1,
Tbx20, Slc8a3, Pcdha3, AI646023, Epha10, Onecut2, Siah2, Mgarp, Hoxa11, Rufy4, Chrdl2, Shox2, Ppl, Dysf, Krt18, Gab1, Wnt3, Dpysl5, Fam181b, Pear1, Zic2, Rspo2, Nfasc, Bmper, 5730410E15RIK,
Pcdhgb4, Trpv4, Tdrd6, Gsn, Irx1, Htr2c, Vldlr, Egflam, Pitx3, Stk39, Ecel1, Wnt11, Plxna2, Rgs10, Ank1, Sgcd, Chst9, Ngef, Fzd6, Mllt3, Acot12, Mapre2, Sall3, AI851790, Slco3a1,
OTTMUSG00000006683, Cnppd1, Gm4793, Gsc, Sertad4, Ung, Pknox2, Twist2, Pcdhga9, AW146242, Dnajc6, Atoh1, Kank4, Rarb, Rprm, Sobp, Stbd1, Zfp316, Eef1d, Mtss1, Zc3hav1, Dlk2, Wrap73, Otp, Isl1,
Rassf2, Stac2, Sfxn1, Cx3cl1, Pakap, Nefl, Sox3, Tgfa, Gpr156, Bhlhe41, Grhl2, Dlgap2, Sntg1, Gm5089, Ccdc185, Ghsr, Casr, Mypop, Rax, Slc60a1, Cdkn2c, Cnnm1, Tlx2, Cdkn1c, Ppp1r1b,
Rassf5, Adora2a, Hoxc9, St7, Irf4, Cdh22, Tnfrsf11a, Lrat, Celf4, Slc9a2, Uhrf2, Adcy7, AW125753, Pex2, Prdm14, C79267, Hsf5, Kcnk4, Otx1, Csmd1, Cdx4, Edil3, Gja3, Vsir, Gata4,
BC038286, Gad2, Prdm13, Lonrf3, Fam110c, Cdx1, Slc6a20a, Aqp5, Emilin3, Nkd1, Sowaha, Syne2, Rab3b, Zfp46, Sema6d, Pax9, Pxdc1, Prr15, Chrna4, Camkk1, Psd, Rxfp3, Hand1, Acan, Tesc,
Cadps2, Mcidas, Pcdhga8, Hsf4, Six3, Neurl1b, Lad1, Dbndd2, Ksr1, Mdfi, Dscaml1, Myo16, Klrg2, Zfpm2, Npas2, Ace, Chga, AI595406, Vipr1, Nav2, Spon1, Alg11, Il20ra, Grik1, Twist1,
Foxq1, Vsx1, Loricrin, Mesp1, Pcdhac1, Gabra5, Pax5, Pde8b, Dok5, Foxf1, Ccdc177, Tmod1, Lepr, Irs4, Dtna, Fsd1l, Rubcnl, Phospho1, Gldn, Nat8l, Cobll1, Heyl, Gprc5c, Dlx3, Egfr,
Amer3, Specc1, Slc47a2, Ankrd33b, Fzd2, Ephx3, C130074G19Rik, A230106N23, Prdm16, Sel1l3, Chsy1, Sox4, Rfx6, Pcdhga4, Bmp2, Nos1, Dgki, Hoxc8, Skor1, Onecut3, Unc5b, Sox6, Snai2, Hipk2, Rgl3,
Agap2, Slc16a9, Hs6st3, Fgf5, Ocln, Pllp, Tiam2, Cbln1, Zbtb16, Emx1, Ugt8a, Pcdhga10, Flrt2, Galnt16, Ntsr2, Sgpp2, Ptpn5, Negr1, Cxcl16, Nrg3, Zdhhc14, Gfi1, Reln

Set: CHiP SUZ12-18692474
Study: PMID:18692474
